# autosomal recessive nonsyndromic deafness 121

Organism: Xenopus laevis
Source: Alliance of Genome Resources disease annotations
Evidence codes: IEA electronic annotation

An autosomal recessive nonsyndromic deafness characterized by congenital or prelingual moderate sensorineural hearing loss that has material basis in homozygous or compound heterozygous mutation in the GPR156 gene on chromosome 3q13.

Associated genes (1):
- gpr156.S (G protein-coupled receptor 156 S homeolog): implicated via orthology, IEA based on GPR156 (Hsa)

Identifier: DOID:0070675
Synonyms: DEAFNESS, AUTOSOMAL RECESSIVE 121; DFNB121; HEARING LOSS, AUTOSOMAL RECESSIVE 121
Parent terms: is a autosomal recessive nonsyndromic deafness
